Organism: Homo sapiens
Source: Alliance of Genome Resources disease annotations
Evidence codes: IAGP association of genotype and phenotype

Associated genes (1):
- ITGB6 (integrin subunit beta 6): implicated, IAGP

Disease: amelogenesis imperfecta type 1H
An amelogenesis imperfecta that has material basis in homozygous or compound heterozygous mutation in the integrin beta-6 gene (ITGB6) on chromosome 2q24.
Identifier: DOID:0110064
Synonyms: AI1H; amelogenesis imperfecta type IH; ITGB6-related condition
Parent terms: is a autosomal recessive disease; is a amelogenesis imperfecta
